Organism: Homo sapiens
Source: Harmonizome dataset GeneRIF Biological Term Annotations
Set type: biological term
Association: gene-biological term associations from literature-supported statements describing functions of genes
Measurement: association by literature curation

Genes (11):
- MKI67 (marker of proliferation Ki-67)
- GFER (growth factor, augmenter of liver regeneration)
- BNIPL (BCL2 interacting protein like)
- STAT5A (signal transducer and activator of transcription 5A)
- GATA1 (GATA binding protein 1)
- EGFR (epidermal growth factor receptor)
- LYN (LYN proto-oncogene, Src family tyrosine kinase)
- ATAD2 (ATPase family AAA domain containing 2)
- CSF1R (colony stimulating factor 1 receptor)
- IGF2 (insulin like growth factor 2)
- CRP (C-reactive protein)

Set: proliferationrelated
